GAREM1 (Homo sapiens): relations recorded in curated interaction databases

GAREM1 interacts with CFTR (IntAct) [PMID 35156780]; CRK (IntAct/BioGRID) [PMID 25814554, 35044719]; CRKL (BioGRID) [PMID 21988832]; DDX39A (BioGRID) [PMID 32393512]; EFNA1 (IntAct/BioGRID) [PMID 28514442]; EPS15L1 (BioGRID) [PMID 33961781]; ERP44 (BioGRID) [PMID 33961781]; GAREM2 (BioGRID) [PMID 33961781]; GRAP2 (IntAct/BioGRID) [PMID 25814554, 26186194, 28514442, 32296183, 33961781]; GRB2 (IntAct/BioGRID) [PMID 19509291, 20936779, 21706016, 21988832, 25416956, 28514442 and 3 more]; GSR (IntAct) [PMID 31585087]; IGFN1 (IntAct) [PMID 25416956]; ITSN2 (BioGRID) [PMID 33961781]; MARK2 (IntAct) [PMID 31585087]; NCK2 (IntAct/BioGRID) [PMID 32296183]; NTRK1 (BioGRID) [PMID 25921289]; NUP210P1 (BioGRID) [PMID 33961781]; PLCG1 (BioGRID) [PMID 33961781]; SCGB1D2 (BioGRID) [PMID 33961781]; SHC1 (IntAct/BioGRID) [PMID 28514442, 31980649, 33961781]; SHC4 (IntAct/BioGRID) [PMID 28514442, 33961781]; TNKS (BioGRID) [PMID 33961781]; TOP3B (BioGRID) [PMID 35748872]; XPO1 (BioGRID) [PMID 26673895]; YWHAE (BioGRID) [PMID 33961781].
GAREM1 interacts with YWHAG (BioGRID) [PMID 33961781]; YWHAQ (BioGRID) [PMID 33961781]; YWHAZ (BioGRID) [PMID 33961781].